# TUBGCP5

Organism: Homo sapiens
Source: miEAA, miRTarBase mature

microRNAs (15):
hsa-miR-1297, hsa-miR-21-5p, hsa-miR-2116-3p, hsa-miR-26a-5p, hsa-miR-26b-5p, hsa-miR-3152-5p, hsa-miR-4465, hsa-miR-4774-3p, hsa-miR-500a-5p, hsa-miR-5697, hsa-miR-6749-3p, hsa-miR-6778-3p, hsa-miR-6791-3p, hsa-miR-6829-3p, hsa-miR-6836-3p
